Organism: Homo sapiens
Source: Enrichr library Rummagene signatures
Set type: gene sets mined from supplementary tables of open-access papers
Resource: https://rummagene.com/

Labelled down (355):
AADAT, ABCA5, ABI3BP, ACO1, ACVR1, ADAM10, ADAM23, AKT3, ALDH1L2, AMIGO2, ANKRD50, ANO4, ANTXR1, ANTXR2, ANXA6, AP3S1, ARHGAP21, ARHGAP31, ARHGEF40, ARID5B, ARMCX1, ARMCX2, ARMCX4, ASIC1, B4GALT6,
BCAT1, BCHE, BIRC2, BLVRB, BMP1, BOC, C1R, C1S, CA13, CALU, CCDC34, CCDC80, CCN2, CD1D, CDH11, CDK17, CDK6, CEACAM1, CEACAM5, CEACAM6, CEACAM7, CEP128, CERCAM, CFL2, CKAP4,
CMBL, CMTM3, CNTNAP1, COL12A1, COL22A1, COL27A1, COL4A1, COL4A2, COL5A1, COL5A2, COL5A3, COL6A1, COL8A1, COLGALT1, CPED1, CPLANE1, CPM, CREB3L2, CSF1, CSPG4, CSRNP3, CTNNAL1, CYBRD1, DAB2, DENND2B,
DIXDC1, DNAJB4, DOCK1, DOCK10, DOCK11, DPYSL3, DRAM1, DSE, DSEL, DSG2, DZIP1, EFEMP2, EFNB3, EHD3, ENG, ENPP1, ETS1, EVA1A, EXTL2, FAM114A1, FAM171B, FBN2, FGD6, FGF5, FHL1,
FKBP14, FLRT2, FRMD4A, FRMD6, GALNT10, GALNT14, GASK1B, GDF11, GDPD5, GGH, GHR, GJC1, GLCE, GLI1, GLI3, GLT8D2, GNG11, GNG2, GOLIM4, GPC6, GPR161, GPR176, GPX8, HACD4, HAS2,
HEPHL1, HIVEP3, HMCN1, HOXD8, HYCC1, IFI30, IFI44, IFI44L, IFIT1, IFIT1B, IFIT3, IFNAR1, IFT57, IGFBP4, IGFBP6, IL24, IL31RA, IL33, IL6ST, IL7R, INHBA, ITGA1, ITGA4, ITGA5, ITGAV,
ITGB1, ITM2A, ITM2C, ITPRID2, JAG1, JAK2, JAZF1, KDELR3, KIRREL1, KITLG, KLF10, KLF6, KLHL5, KNL1, L1CAM, L1TD1, LAMA1, LAMB1, LAMC1, LAMC2, LARP6, LEF1, LETM2, LGALS1, LHFPL6,
LIPA, LOXL2, LPCAT3, MAGED1, MAGED2, MAMDC2, MAML2, MAN1A1, MAP1A, MARCKS, MATN3, MEIS3, MEIS3P1, MEIS3P2, MELK, MFAP5, MICAL1, MID2, MLLT11, MME, MMP14, MMP19, MMP2, MPDZ, MPP1,
MTMR2, MX1, MX2, MYH15, MYLK, NACAD, NAV1, NAV3, NBN, NEDD9, NEFL, NID1, NRAS, NRCAM, NRG1, NRSN2, NTN1, NUAK1, NXPE3, OAS2, OLFML3, OSBPL6, OSTC, P3H3, P4HA1,
P4HA2, PANX1, PAPSS2, PARPBP, PCDH18, PCDH7, PCSK5, PCTP, PDE4DIP, PDE5A, PDGFC, PDIA5, PEG10, PGAP4, PHLDB1, PID1, PIGK, PLA2G7, PLA2R1, PLAGL1, PLEKHO1, PLOD1, PLOD2, POMGNT1, POPDC1,
POSTN, POU2F2, PRCP, PRKAB2, PRSS12, PSG1, PSG3, PSG4, PSG6, PSG7, PSG8, PSG9, PTGS2, PTPRK, PUS7L, PYGO1, RAB27A, RASA3, RBMS3, RFLNB, RHOQ, RNF14, ROBO1, RPL22L1, RPS6KC1,
RTN2, RTTN, S1PR3, SAMD9L, SCARA3, SCN2A, SCPEP1, SDC3, SDK1, SDK2, SEC24D, SEMA5A, SEMA6D, SERPINE2, SERPINH1, SGCB, SGO2, SGTB, SLC12A2, SLC16A7, SLC2A13, SLC4A4, SLC7A11, SLC8A1, SLIT3,
SMARCA1, SNX7, SOAT1, SORL1, SPARC, SRPX, SSR3, ST8SIA4, STON1, STON1-GTF2A1L, STRIP2, SUGCT, SULT1E1, SV2A, SYNE1, SYNE3, SYNPO, SYT1, TBC1D8B, TCF19, TCF7L1, TENM3, TENT5A, TGFB1I1, TGFBI,
TGM2, THY1, TIMP1, TLR3, TMEM263, TMEM98, TNF, TNIK, TNS1, TOP1MT, TOX, TPST1, TRAM2, TRPC1, TRPS1, TSHZ2, TUBA1A, TWSG1, TYRO3, UGP2, VCAN, VEGFC, WDR41, WNT5A, XYLT1,
YIPF5, ZFP36L2, ZHX1, ZNF618, ZNF711

Gene list: PMC6719800-NIHMS1538149-supplement-2.xlsx-C GSK-LSD1 DOWN GENES-GeneName
Study: PMC6719800
